Organism: Homo sapiens
Source: miEAA, miRTarBase mature

microRNAs (10):
- hsa-miR-129-5p
- hsa-miR-186-5p
- hsa-miR-3680-3p
- hsa-miR-450b-5p
- hsa-miR-4666b
- hsa-miR-5011-3p
- hsa-miR-507
- hsa-miR-557
- hsa-miR-6076
- hsa-miR-6797-3p

microRNA set: FNIP2
